Precocious Pubarche
Homo sapiens, Harmonizome dataset DisGeNET Gene-Disease Associations

Link: https://www.disgenet.org/browser/0/1/0/C0342541
Set type: disease
Association: gene-disease associations curated from genetic association studies
Measurement: genetic association by data aggregation from genome-wide association and other genetic association studies

Genes (30):
- TGM2 (transglutaminase 2)
- HSD17B7 (hydroxysteroid 17-beta dehydrogenase 7)
- PAPSS2 (3'-phosphoadenosine 5'-phosphosulfate synthase 2)
- VDR (vitamin D receptor)
- AKR1C3 (aldo-keto reductase family 1 member C3)
- IGF2 (insulin like growth factor 2)
- MC2R (melanocortin 2 receptor)
- IGF1R (insulin like growth factor 1 receptor)
- IGF1 (insulin like growth factor 1)
- CHST3 (carbohydrate sulfotransferase 3)
- IGFBP1 (insulin like growth factor binding protein 1)
- STK11 (serine/threonine kinase 11)
- MC4R (melanocortin 4 receptor)
- ATRX (ATRX chromatin remodeler)
- GAD2 (glutamate decarboxylase 2)
- NDUFB2 (NADH:ubiquinone oxidoreductase subunit B2)
- POMC (proopiomelanocortin)
- HSD3B2 (hydroxy-delta-5-steroid dehydrogenase, 3 beta- and steroid delta-isomerase 2)
- CYP21A2 (cytochrome P450 family 21 subfamily A member 2)
- IRS1 (insulin receptor substrate 1)
- NR3C1 (nuclear receptor subfamily 3 group C member 1)
- SORBS1 (sorbin and SH3 domain containing 1)
- HEY2 (hes related family bHLH transcription factor with YRPW motif 2)
- MKRN3 (makorin ring finger protein 3)
- ADRB3 (adrenoceptor beta 3)
- SHBG (sex hormone binding globulin)
- AR (androgen receptor)
- CYP19A1 (cytochrome P450 family 19 subfamily A member 1)
- TBX1 (T-box transcription factor 1)
- SERPINE1 (serpin family E member 1)
